FRAXF syndrome
Homo sapiens, Orphanet rare diseases and associated genes

FRAXF syndrome was originally identified in a family with developmental delay and an expanded CCG repeat at the folate-sensitive FRAXF fragile site. Since this initial description, FRAXF has been associated with a range of manifestations but no clear phenotype has been established.

Identifier: ORPHA:100974
Parent terms: is a Rare syndromic intellectual disability without multiple congenital anomalies/dysmorphic syndrome

Associated genes (1):
- TMEM185A (transmembrane protein 185A): disease-causing germline mutation(s), PMID:7874164
